# Charcot-Marie-Tooth disease axonal type 2Q

Organism: Drosophila melanogaster
Source: Alliance of Genome Resources disease annotations
Evidence codes: IEA electronic annotation

A Charcot-Marie-Tooth disease type 2 that has material basis in a heterozygous loss-of-function mutation in the DHTKD1 gene on chromosome 10p14.

Associated genes (1):
- CG1544 (uncharacterized protein): implicated, CEA (TI{CRIMIC.TG4.1}Oadh<CR00428-TG4.1>) PMID:38416643 | implicated via orthology, IEA based on DHTKD1 (Hsa), Dhtkd1 (Mmu)

Identifier: DOID:0110170
Synonyms: autosomal dominant Charcot-Marie-Tooth disease type 2Q; axonal Charcot-Marie-Tooth disease, autosomal dominant, type 2Q; Charcot-Marie-Tooth neuropathy, type 2Q; CMT2Q
Parent terms: is a Charcot-Marie-Tooth disease type 2; is a autosomal dominant disease
